protein serine/threonine phosphatase activity (GO:0004722)
Rattus norvegicus, miEAA, GO Annotations indirect mature

microRNAs (10):
rno-miR-132-3p, rno-miR-144-3p, rno-miR-21-3p, rno-miR-21-5p, rno-miR-212-3p, rno-miR-216a-5p, rno-miR-26a-5p, rno-miR-26b-5p, rno-miR-351-5p, rno-miR-499-5p
